# TG(18:0/20:4(8Z,11Z,14Z,17Z)/18:3(6Z,9Z,12Z))

Organism: Homo sapiens
Source: Harmonizome dataset HMDB Metabolites of Enzymes
Set type: metabolite
Association: protein-metabolite associations by manual literature curation
Measurement: association by literature curation

Genes (34):
APOA1, APOA4, APOA5, APOB, APOC3, APOE, CD36, CEL, CES1, CETP, CPT1A, CPT1B, CPT2, DGAT1, DGAT2, LIPA, LIPC, LIPE, LIPF, LIPG, LPL, MGLL, MOGAT1, MOGAT2, MOGAT3,
MTTP, P4HB, PLB1, PNLIP, PNLIPRP1, PNLIPRP2, PNPLA3, PNPLA4, SLC27A1

Link: http://www.hmdb.ca/metabolites/HMDB45356
